Organism: Homo sapiens
Source: miEAA, GO Annotations indirect mature

microRNAs (12):
hsa-miR-6791-5p hsa-miR-555 hsa-miR-7703 hsa-miR-198 hsa-miR-4292 hsa-miR-29b-1-5p hsa-miR-6861-5p hsa-miR-335-5p hsa-miR-3620-3p hsa-miR-6742-3p hsa-miR-504-5p hsa-miR-4793-3p

microRNA set: negative regulation of FasL production (GO:0045221)
